Gene list: PMC8477010-Table 7.XLSX-C5 CC - Up-Unnamed 12
Species: Homo sapiens
Database: Enrichr library Rummagene signatures
Study: PMC8477010
Set type: gene sets mined from supplementary tables of open-access papers
Resource: https://rummagene.com/

Labelled up (424):
ACTB, ACTL6A, ACTL6B, ACTR5, ACTR8, AFF4, AHCTF1, AKAP8L, ALKBH1, ANKRD17, ANP32E, APTX, AR, ARID1A, ARID1B, ARRB1, ASF1A, ASF1B, ASH2L, ASXL1, ASXL2, ASXL3, ATRX, BAZ1A, BAZ1B,
BAZ2A, BCAS3, BEND3, BPTF, BRD8, BRD9, BRMS1, BRMS1L, BUD31, CALCOCO1, CAPN2, CBX1, CBX2, CBX3, CBX5, CBX6, CBX7, CBX8, CCAR2, CCND2, CDK12, CDK13, CDK4, CDK9, CEBPB,
CECR2, CENPA, CENPB, CENPC, CENPF, CHAF1A, CHAF1B, CHD3, CHD4, CHD5, CHEK1, CHMP2A, CHMP7, CHRAC1, CITED2, CNOT12, COPS5, CPSF6, CREB1, CREB3L1, CREB3L2, CREBBP, CSNK2A1, CSNK2A2, CSNK2A3,
CSNK2B, CTNNB1, CTR9, DDX11, DDX11L8, DDX12P, DDX6, DFFA, DFFB, DHX9, DLX5, DNMT1, DNMT3A, DPF1, DPF2, DPF3, DVL3, E2F1, E2F4, EED, EHMT2, EIF3E, ELL, EME2, EN1,
EN2, ENC1, EOMES, EP400, ESCO1, ESR1, ETV3, EXOSC10, EXOSC3, EXOSC4, EXOSC5, EZH2, FAM111A, FANK1, FER, FOXC1, GABPA, GATA3, GATAD2A, GATAD2B, GLYR1, H1-0, H2BC5, H3-3A, H3-5,
HAT1, HDAC1, HDAC2, HELLS, HEY2, HIC1, HIRA, HLCS, HMGA1, HMGB1, HMGB2, HMGB3, HMGN1, HMGN2, HMGN3, HMGN5, HMGXB4, HNRNPC, HNRNPCL1, HNRNPCL2, HNRNPCL4, HNRNPK, HP1BP3, HR, HSF1,
HTRA2, ICE1, ICE2, IKZF1, INCENP, ING2, ING3, INO80, INO80B, INO80C, INO80E, IPO4, IRF1, IRF4, IST1, JMJD1C, JUN, JUNB, JUND, KAT2A, KAT5, KAT6A, KAT6B, KAT7, KAT8,
KDM1A, KDM1B, KDM3A, KDM3B, KDM4A, KDM4C, KDM4D, KDM4E, KDM4F, KIF22, KLF2, KLF4, KLHDC3, KMT2E, KMT5C, L3MBTL1, LDB1, LEMD2, LOXL2, LRWD1, MAF, MAGED1, MAU2, MAX, MBD2,
MBD3, MBD4, MCM2, MCM7, MCMBP, MCRS1, MECP2, MED1, MEF2A, MEF2C, MEF2D, MEN1, MIS18A, MORC2, MORF4L1, MPHOSPH8, MSH6, MTA1, MTA2, MTA3, MTBP, MUC1, MXD1, MYCN, MYOCD,
NACC2, NASP, NCAPD3, NCOA1, NCOA3, NCOR1, NCOR2, NEDD4, NFATC1, NFATC2, NFE2L2, NFRKB, NIPBL, NR1D1, NR1H3, NRIP1, NSD1, NSMF, NUCKS1, NUFIP1, OIP5, ORC2, PADI2, PAF1, PARK7,
PARPBP, PAWR, PAX6, PBRM1, PCGF2, PCID2, PCNA, PDS5A, PDS5B, PELP1, PHC2, PHF10, PHF12, PINK1, PLCB1, PLK1, PLK2, PML, POGZ, POLA1, POLR3D, POLR3G, POLR3GL, POU4F1, POU4F2,
PPARD, PPARGC1A, PPP1R10, PSIP1, RAD17, RAD21, RAD50, RAD51, RAD51AP1, RAN, RARA, RARG, RB1, RBBP4, RBBP7, RBL1, RBL2, RBMX, RCC1, RELA, RFX3, RIF1, RING1, RNF2, RNF20,
RNF40, RPA2, RRP1B, RRP8, RSF1, RUNX2, RUVBL1, RUVBL2, RXRA, SALL1, SAP130, SATB1, SCRT2, SETD1A, SETD3, SFPQ, SFR1, SHPRH, SIN3A, SIN3B, SIRT1, SIRT2, SIRT7, SKIC3, SKIC8,
SLF1, SLX4, SMAD2, SMAD3, SMAD4, SMARCA1, SMARCA2, SMARCA4, SMARCA5, SMARCAD1, SMARCB1, SMARCC1, SMARCC2, SMARCD1, SMARCD2, SMARCD3, SMARCE1, SMC3, SMCR8, SNAI1, SNAI2, SOS1, SOS2, SOX10, SOX18,
SP1, SPI1, SRCAP, SRF, SS18L1, STAG1, STAG2, STAG3, STAT1, STAT3, STAT6, SUDS3, SUMO1, SUPT6H, SUV39H1, SUV39H2, SUZ12, SWI5, TAF1, TAF1L, TAF4, TAF5, TAL1, TARDBP, TBP,
TBX6, TCF12, TCF3, TCF4, TCF7, TCF7L2, TCP1, TELO2, TFPT, THRB, TIMELESS, TIPIN, TMPO, TOP2B, TOX4, TP53, TP63, TP73, TRIM24, TRIM28, TRNP1, TRPS1, TRRAP, TTC21B, TTI2,
UBA1, UBE2A, UBE2B, UBR2, UCHL5, UHRF1, UHRF2, UPF1, USF1, USP3, UXT, WAPL, WBP2, WDR76, WDR82, XRCC1, YEATS4, YY1, YY2, ZBTB7A, ZC3H8, ZEB2, ZNF385A, ZNHIT1
